MP_ABNORMAL_T_CELL_ACTIVATION
Mus musculus, MSigDB 2026.2.Mm, Mammalian Phenotype Ontology

anomaly in the process of producing effector T cells from naive T cells

Exact source: MP:0001828

Members (311):
1700016L21Rik, Ackr4, Adcyap1, Ahnak, Aire, Appl1, Arhgef1, Arhgef6, B3gnt2, Bcl10, Bcl2l1, Bcl6b, Bclaf1, Bhlhe40, Bhlhe41, Birc2, Birc3, Btla, Cadm1, Card11, Carmil2, Cbl, Cblb, Ccdc88b, Ccl5,
Ccnd3, Ccr2, Ccr5, Ccr6, Cd151, Cd1d1, Cd209a, Cd226, Cd247, Cd274, Cd276, Cd28, Cd2ap, Cd3g, Cd4, Cd44, Cd48, Cd5, Cd59a, Cd74, Cd81, Cd83, Cd86, Cdk6, Cdkn1a,
Cdkn1b, Chst3, Ciita, Cimap2, Cish, Clec4d, Clpp, Copa, Coro1a, Crh, Crlf2, Crtam, Ctla4, Cyrib, Dbnl, Dck, Dclre1c, Dgkz, Diaph1, Dock8, Dok1, Dtx1, Dusp10, Dusp14, Dusp22,
Dusp4, Dusp5, E2f1, E2f2, Ebi3, Eif2ak2, Elf4, Ephb6, Erap1, Ets1, Fas, Fasl, Fcer1g, Fgl2, Foxn1, Foxo3, Foxp3, Fyb1, Fyn, G6pc2, Gadd45a, Gadd45b, Gfi1, Gnai2, Gpr132,
Gpr174, Gramd4, Grap, H2-D1, H2-DMa, Havcr2, Hcls1, Hr, Hrh1, Hsh2d, Icos, Ifih1, Ifnb1, Ifng, Igha, Ighm, Ikbkb, Ikzf1, Ikzf3, Ikzf4, Il10, Il12rb2, Il15ra, Il17a, Il17f,
Il1r1, Il2, Il20rb, Il21r, Il23a, Il27ra, Il2ra, Il2rb, Il2rg, Il31ra, Il4ra, Il6st, Il7r, Impdh1, Irak3, Irf1, Irf4, Itgad, Itgal, Itgam, Itgax, Itgb2, Itk, Itpkb, Jak3,
Jph4, Jund, Ksr1, Laptm5, Lat, Lat2, Lax1, Lbr, Lck, Lcp2, Lep, Lepr, Lif, Lig4, Lrfn2, Lrrc8a, Ly6a, Ly9, Malt1, Map3k14, Map3k2, Map3k8, Map4k1, Map4k3, Mapk14,
Mapk3, Mapk8, Mapk9, Marchf7, Mbd2, Mbp, Mir146, Mmp19, Mmp9, Mog, Mta2, Mxi1, Myc, Nckap1l, Ncoa3, Ndfip1, Nedd4, Nfat5, Nfkb1, Nfkb2, Nfkbia, Nfkbid, Nos2, Npy1r, Nup210,
Nup98, Orai1, Pawr, Pdcd1, Pdcd1lg2, Pfdn1, Pgap3, Pik3cg, Pim2, Pip4k2c, Plau, Ppm1d, Ppp3ca, Ppp3cb, Prf1, Prkce, Prkch, Prkcq, Prkdc, Psmb10, Psmb11, Ptger4, Ptpn22, Ptpn9, Ptprc,
Ptprcap, Rac2, Rag2, Rap1a, Rasgrp1, Rassf5, Rc3h1, Rcan1, Rel, Rela, Relb, Relt, Rgcc, Rgs2, Rhoh, Ripk2, Rnf128, Sac3d1, Samsn1, Sash3, Satb1, Selenok, Sell, Serpina3g, Sesn1,
Sh2d1a, Sh2d2a, Siglech, Sit1, Skap1, Skil, Slc33a1, Slfn2, Smad3, Snrnp40, Socs4, Sox13, Spn, Spta1, St3gal2, St8sia1, Stat1, Stat4, Stat5a, Stat5b, Stat6, Stk17b, Stk4, Sucnr1, Tarm1,
Tbc1d10c, Terc, Tespa1, Themis, Tigit, Tnfrsf13c, Tnfrsf14, Tnfrsf18, Tnfrsf1b, Tnfrsf21, Tnfrsf4, Tnfrsf9, Tnfsf13, Tnfsf13b, Tnfsf14, Tnfsf4, Traf1, Traf5, Trex1, Trim21, Trim30a, Trp53, Tspan32, Tusc2, Txnip,
Tyrobp, Ube2n, Urah, Vav1, Vsir, Was, Wipf1, Zap70, Zbtb32, Zc3h12d, Zdhhc2
